Organism: Homo sapiens
Source: Enrichr library Rummagene signatures
Set type: gene sets mined from supplementary tables of open-access papers
Resource: https://rummagene.com/

Labelled down (163):
P2RX4 FZD8 NFKBIA SHISA2 TM2D2 DPH1 AADAT ECE1 TMX2 WDR5 CIAO2B TRAF7 PIGQ MICOS10-NBL1 KLHL26 DNAJC10 AMIGO2 THRAP3 PIP4K2A TFEB ALG6 APCDD1 TTC14 ADM RUNX1
CBLL1 SOCS2 ALKAL2 MAN1C1 SLC19A1 SATB1 TMEM70 PGP PIK3CD WDR45B SENP1 SIVA1 ZNF414 VIP WDR24 TANC2 SLC41A3 XPO5 HMGN2 USP28 ZNF341 HMGB2 BORCS8 JADE2 ATXN1
NUP188 SIRT3 DTYMK SLC45A3 MMS19 ATG9A BUB1B REV1 MANSC1 MTO1 GPR39 STIM1 MEMO1 KIF4B NBL1 MRPL32 RALBP1 STRADB TSEN15 RAB29 FXYD6P3 ASCL1 DHX30 PENK ZER1
TLK2 COG5 B4GALT5 PREP ANKRD17 MAPRE2 PSMD3 IGSF10 SLC35F3 B4GALT2 RBPMS2 EI24 FAM174B CBLL2 HASPIN AFF1 TMEM97 TGIF1 CDCA3 RSU1 CFL2 MPPE1 HARBI1 LPAR1 GATAD2A
NDUFA11 PEX11G VEZF1 SLC6A9 TMEM39A BBS2 FBXL20 RTN1 NOTCH2 USP22 NHERF1 NUDT7 NDFIP2 SLC5A8 TUT1 MTFR1L WHAMM FOXD1 COG1 SLC29A3 ELL DNA2 TMEM62 WRAP73 DDAH1
DPH2 SMARCA5 VAMP4 DNAAF5 NAPB GRK1 UNC5C YTHDF1 CD80 KCNMB4 FXYD6 ONECUT3 TAS1R3 NASP LRRC73 XBP1 KIF4A CCT4 CISH SHROOM3 KLF3 STK11IP LAMA5 TOX3 COL18A1
SNRPD1 TIPARP E2F8 LETM1 IGFBP4 PTPN6 PROX1 TRMT5 WEE1 IL17D ASXL2 IGSF21 NCOA6

Gene list: PMC5359956-12864 2017 3625 MOESM1 ESM.xlsx-A14-WA14-4 DOWN
Study: PMC5359956
